Organism: Methylotuvimicrobium buryatense 5GB1
Source: iModulonDB, dataset modulome
Method: independent component analysis of an RNA expression compendium
Expression variance explained: 0.58%

Member genes:
- EQU24_RS16560: IS66 family transposase [Replication, recombination and repair]
- EQU24_RS20950: ISKra4 family transposase [Replication, recombination and repair]

iModulon: SG_5 iModulon
Category: Uncharacterized
